Set: Generalized epilepsy-paroxysmal dyskinesia syndrome ORPHA:79137
Species: Homo sapiens
Database: Enrichr library Orphanet Augmented 2021
Set type: genes associated with a disease
Resource: http://www.orphadata.org/

Genes (101):
ADAMTSL1, ANK2, ANTXR1, ARNT2, BACE1, BGN, BMPER, BMPR2, BOC, CACNA2D1, CCDC85A, CDH11, CDR1, CNRIP1, CNTN3, COL12A1, COL16A1, COL5A2, COL6A1, CPE, CRMP1, CRYAB, CXCL12, DCLK2, DDAH1,
DDR2, DIP2C, DKK3, DPYSL3, DST, EDIL3, EML1, EPB41L1, FAM13C, FBXL7, FGF1, FGF14, FHOD3, FIBIN, FN1, FRMPD4, GFRA1, GPC6, GUCY1A2, HSPA12A, HTRA1, IGFBP5, ISLR, KCNMA1, LARP6,
LHFPL6, LIMCH1, LMOD1, LPAR1, MAP1B, MAP2, MAP6, MMP16, MPDZ, NCKAP5, NFASC, NMNAT2, NTM, PAMR1, PCDH18, PCDHB4, PCDHB7, PCDHGA2, PCDHGB7, PCDHGC3, PCDHGC5, PDE1C, PDGFRA, PDZRN3, PLCB4,
PLPP3, PLPPR4, PPFIA2, PPP1R3C, PRICKLE2, PRKD1, PRRX1, PRUNE2, PSD3, PTN, PTPN21, RGS4, SCARB2, SDC3, SLC16A2, SPOCK1, STARD13, TCEAL7, TENM2, THBS2, THY1, TLN2, TMEFF2, TMEM47, TNC,
ZFHX4
